EXOC2
Homo sapiens, miEAA, miRTarBase mature

microRNAs (26):
- hsa-miR-1-3p
- hsa-miR-105-5p
- hsa-miR-1250-3p
- hsa-miR-1252-3p
- hsa-miR-153-5p
- hsa-miR-155-5p
- hsa-miR-203a-3p
- hsa-miR-30a-5p
- hsa-miR-30d-5p
- hsa-miR-3671
- hsa-miR-380-5p
- hsa-miR-548ae-3p
- hsa-miR-548ah-3p
- hsa-miR-548aj-3p
- hsa-miR-548am-3p
- hsa-miR-548aq-3p
- hsa-miR-548as-3p
- hsa-miR-548j-3p
- hsa-miR-548x-3p
- hsa-miR-5582-3p
- hsa-miR-563
- hsa-miR-570-3p
- hsa-miR-607
- hsa-miR-615-3p
- hsa-miR-659-3p
- hsa-miR-7853-5p
